PMC6390240 F4
Homo sapiens, Enrichr library PFOCR Pathways 2023

Study: PMC6390240
Set type: genes read from a pathway figure of a published paper
Resource: https://pfocr.wikipathways.org/

Genes (30):
- HSPA1B (heat shock protein family A (Hsp70) member 1B)
- HSPA1A (heat shock protein family A (Hsp70) member 1A)
- H4C2 (H4 clustered histone 2)
- H4C14 (H4 clustered histone 14)
- HSP90AA1 (heat shock protein 90 alpha family class A member 1)
- CAND1 (cullin associated and neddylation dissociated 1)
- MDM2 (MDM2 proto-oncogene)
- CUL7 (cullin 7)
- EGFR (epidermal growth factor receptor)
- TUBB (tubulin beta class I)
- OBSL1 (obscurin like cytoskeletal adaptor 1)
- EEF1A1 (eukaryotic translation elongation factor 1 alpha 1)
- ERBB2 (erb-b2 receptor tyrosine kinase 2)
- H4C8 (H4 clustered histone 8)
- H4C15 (H4 clustered histone 15)
- NTRK1 (neurotrophic receptor tyrosine kinase 1)
- H4C1 (H4 clustered histone 1)
- H4C12 (H4 clustered histone 12)
- YWHAQ-PS3
- FUS (FUS DNA/RNA binding protein)
- BRCA1 (BRCA1 DNA repair associated)
- YWHAQ (tyrosine 3-monooxygenase/tryptophan 5-monooxygenase activation protein theta)
- FN1 (fibronectin 1)
- TP53 (tumor protein p53)
- TRIM28 (tripartite motif containing 28)
- CDK1 (cyclin dependent kinase 1)
- CUL4A (cullin 4A)
- CUL1 (cullin 1)
- CDK2 (cyclin dependent kinase 2)
- HSP90AB1 (heat shock protein 90 alpha family class B member 1)
